Organism: Homo sapiens
Source: ENCORI (starBase), predicted sites supported by Argonaute CLIP-seq

Targets (864):
ZNF746 SCRN1 GPRC5A SZRD1 KAT7 CSRNP2 GTF2F1 PGAM1 TXLNG CDCA3 RAB21 PRKAA2 GNAI2 CTDSP2 DBN1 PNKD IQSEC1 MRPL19 KIAA1549 PCDH1 LIMD1 GANAB BET1L PURG SIK2
C6orf120 RTTN ANKFY1 CDK2 APLP2 FRMD4B BSN MGST1 CDYL CFL1 CASP2 BAZ2A AFF3 STRN CCND3 CLIP3 CTSA KLF3 CAP1 EPB41L1 SETDB1 BAZ1B TRIM22 NKIRAS2 NKAPD1
TNRC6A ANO6 TCIRG1 ENTPD7 LRCH4 RAPGEFL1 SCAMP4 UBAP1 PBX1 AR PFN1 PCDHGA8 SKP1 PCDHGA9 CS RARG PTK7 APTX MT3 PAFAH1B2 LPGAT1 RAPGEF2 CX3CL1 VANGL1 SRSF10
KCNC3 MX1 TERF2 STRBP MYL9 KIAA1958 SOX11 POM121 C20orf96 BCL6 GTF2E1 RFX4 APOLD1 EHD2 OSBP2 CYLD TOB2 CYB561 PCDHGA7 TNRC6B ZBTB39 GLIPR2 TSPAN9 SP1 ZBTB10
CENPO TAX1BP3 NFIX TMED8 TET2 DESI1 SDC2 TEX261 SYNPO YOD1 GNB1 NFIA SUGP2 SRCAP ZBTB33 PCDHGA3 SRP68 MBNL1 ZNF142 AC015813.2 DYNC1LI2 EMP3 SLC1A3 KDM2A WASF1
CNOT9 TBC1D22B CALM1 PCDHGB4 RAPGEF6 FASTK PHF8 ZNF445 MAP2K1 DPP3 ITGB5 PROSER3 CBX4 VEGFA EIF1 SRF SETD5 KLHL42 TMOD3 ERF RRP1B COMMD7 CD47 ARNT TLK1
NLGN2 NEDD9 HOXB4 BTRC LARP1 FLNC PPIF THRB PRKCA ZFYVE9 NRXN2 ADGRL3 UBE4B AL358472.7 TPI1 C11orf68 WTAP SH3BP5L RAB14 AC007040.2 RASGRP3 ATN1 DDX27 PCDHGA10 PRKAR1A
SPRED1 CYB5B HOXA5 NHERF2 KIRREL1 AC013489.1 C19orf47 TBP SAMD8 GNA12 ATP2B4 ELMO1 A4GALT ATXN2L VAMP2 DEF8 FAM32A MLLT11 MAP2K7 TSPAN5 EGR1 SLC16A2 VEZF1 DCTN1 SNX1
FHL1 POU2AF1 KLHL9 UNC5B PPP1R12A TLCD3A PCDHGA4 PTK2 ZNF664 RAPGEF1 OSR2 IQGAP3 RAB35 ZMIZ2 VDAC1 KLHL8 TRIM66 TSLIG2 HNRNPU USP36 MRPL42 ANKH INO80D FAM199X PMP22
GABARAPL1 PSME3IP1 NCSTN TNKS UBE2A EIF5B RHBDD2 GIMAP1-GIMAP5 SRSF3 CACNG7 SYT1 SEMA4A RCOR1 PCDHGA12 IGDCC4 GLCE PCDHGC5 ADD2 FAM168A CNDP1 B4GALT1 SOX12 NUP50 ADARB1 POLL
CPEB4 ZNF503 LAMC1 ATP9A PLEKHA8 RGMA PGR RNF144A NHLRC3 AC106886.5 H1-0 TOMM6 DHX36 CSRNP3 AP001931.2 STYX LUC7L2 BUB3 TWSG1 SMG7 LY6K MARK2 RNF11 SFXN1 CHP1
INS-IGF2 PPIL2 REPIN1 PCDHGB3 TRIM8 TOR1B APLN DMWD THOC2 ZBTB18 BNIP2 SLC35B4 SMAD3 SOX4 MIDEAS KIF3B AKIRIN2 SRRM2 NACC2 FOXP4 POU2F1 PDE4DIP VGF P4HA2 SPRED3
TMEM245 IL13RA1 WDTC1 RAB11FIP1 CDH5 CDS2 PPM1D MED1 RPL37 POLR2F NF1 TTYH3 TP53INP1 LYSMD3 KCNC4 UBA1 EPB41 G3BP1 CIAPIN1 PPP2CA PRRC2C L1CAM MSL1 CEP97 LCLAT1
CPA4 ZNF177 ANKRD28 PDCD6IP AL365205.1 USP22 CMAS UBE2R2 SREK1IP1 FBLIM1 EDEM1 ZIC2 MAPK1IP1L CNNM4 TMEM145 OSBP EFNB1 DCTD PCDHGA1 ZBED6 EPB41L2 CEP85 SCAMP5 ANGEL1 GRHL2
NEUROD1 KMT2B GBA2 SUMF2 MEAF6 RAD23B CEP350 CUX1 CHD6 NREP E2F3 MPEG1 ZNF585B PDCD1LG2 AP1G1 XIRP1 HNRNPUL2 ZNF451 SRRM1 NFAT5 MTCH2 LIMK1 AVL9 RBM26 BBX
TSPAN14 SEMA4G TXNIP PSME3 NRGN ZNF354B TSKU ZSWIM4 AFAP1 CD2BP2 RC3H1 RUBCN PAWR ARHGEF6 PPP2R1A MSRB2 SRPRA ZMYM4 TMEM201 FBRS PCDHGB1 TFAP2A MAPKAPK2 TGM2 TLNRD1
SECISBP2L EMD PDPR P2RY11 PTPA CTSK MNT POM121C ZNFX1 TMX1 TNS1 FAM234A AXL DNAJC27 SIAH2 GLO1 CCND1 HNF4A MIER1 MBD6 FEM1B ICMT HDGF DNM1 RAC1
USP11 TBC1D2B CERS5 ITGA3 EMP1 SEPTIN3 RSPRY1 GSK3B AFAP1L1 VASH1 POLR3F KPNA6 TNPO1 CELSR2 UBE2H EEIG1 PDS5A ASPH PPARGC1B QSOX1 SSU72 STIP1 EIF4G1 EPB41L4B DVL2
NABP1 EPAS1 MACROH2A1 GALNT2 TRIM5 C1QTNF6 ALG3 VAMP1 P2RX5-TAX1BP3 ZNF366 PTPRD PRKX ZNF585A UBXN1 SSH2 SLC29A3 MRPS18A PCDHGB6 CTDSPL PCDHGB5 PBRM1 FAM20B GNS UBE2D2 CHD4
PCDHGA11 SAE1 SNX27 CTDSPL2 CAMK2G RREB1 ZNF805 UBAP2L PDLIM7 JDP2 TGIF1 SMC1A KHDRBS1 RAB12 AC006030.1 CHMP1B TBC1D13 DBF4 FBXO42 PDZD4 SYNJ1 IGF2 STMN1 CD34 TMCO1
TIMP3 SEPTIN11 TRIM33 DOT1L CNOT7 CYRIA SDC4 MTCL2 HSP90B1 MECP2 EFCAB14 MGAT1 RIC8A RPS6KA4 PHF13 PACS1 IP6K1 PCDHGA2 API5 CLIP1 SEPTIN5 PKDCC MMS22L ALG8 SLC9A2
CES2 ARID3B GIMAP5 NEDD4L TIMM10 SCD PTBP3 SAMD4B SUMO4 BCL2L11 SLAIN2 SUMO2 PCDHGA6 RNF38 RAC3 PCDHGA5 RAB5B ZDHHC9 XPO5 ARIH1 CYP26B1 DDX17 SINHCAF SP100 CCDC97
NCOA2 PPP2R2A SMAP2 KCTD12 CLEC14A EIF5AL1 DET1 TAOK2 TAF8 JARID2 ADRA2A CNOT6L SERBP1 STAU2 DPY19L4 MN1 IGF2BP2 NF2 RAB3GAP1 ENSA LGALS3BP BCL2L2-PABPN1 HIPK3 FKBP15 SON
ITPRIP COMMD5 ATXN7L3 SRSF1 ZNF783 NEBL CCDC85C TCEANC2 CCND2 NRSN2 URM1 TBC1D5 SYP CYB561D1 NFATC2IP ARF3 TMEM248 RNF34 SH2B1 EI24 PDGFB ZNF202 UBE2Z DST ZNF875
AC000093.1 AFTPH CUL4A MINK1 POLR2C QKI LITAF PPAN-P2RY11 PATL1 DEDD CTNND1 PCDHGB7 AAR2 ZNF185 STAU1 ZFHX3 ZNF436 SMG6 CDC42 PCDHGB2 ZNF704 MYH9 FAM53B PTPN11 TFE3
HOMER2 JUP ARK2N ATXN1L ZER1 POLR2A ZEB1 ANKRD13B CIC IRF2 TNR ZFP91 AQP3 ESPL1 ZBTB7B LSM7 SGTA NPIPB3 SETD7 FBXW11 SNTB2 SBNO1 FJX1 CLIC4 AMMECR1
PPIC PAK2 PPP3CB PA2G4 ANKS6 TP53INP2 AP2B1 CHL1 SESN2 USP12 UBFD1 SDHAF1 SLC39A1 GGA2 BCAM SLC9A8 CUL2 MAPK1 SRPK1 PABPN1 SDAD1 MAPRE2 KHNYN SLC25A44 JMY
ASB1 HPCA SPRTN MINDY3 HERC3 EFHD2 CYP1A1 GRIN2B ZYG11B RBM8A TAOK3 MTAP AC132217.2 LDLRAD3 MRPL4 UBE2E2 FBXL19 SCARB1 KMT2C MARVELD1 OTUB1 SOX13 UBE3A PCDHGC3 NONO
SET SFXN5 DNAJB5 METAP2 INTS3 KLF6 EMP2 TRAPPC6B KCTD13 MAFG TMEM127 SFXN3 DCAF5 ZNF395 IL2RG PPP2CB ABI2 NUFIP2 GPR107 CNNM2 EEF1G TKT SNU13 HERC4 MYO1C
TBL1XR1 CCDC106 GIT2 CKAP4 FXYD6 SIGMAR1 ECT2 ZNF275 ANKRD52 EFNA3 FLNA TAF4 VPS35 LPP CDK19 NDRG4 ZFR NOVA2 MAP3K11 FOSL1 PTDSS1 ACLY KIAA1217 SEH1L ATP1A2
VPS53 ZMYM3 FMNL3 ALPK3 FLNB COPG1 SYNE3 PCDHGC4 PPP1CB CPD NGFR HMGXB4 MLEC KPNA3 MTURN RBSN RRAGC UBE2V1 CNOT8 ABL2 TAF12 GGCT ZNF385A PKIA PEAK1
SYNGAP1 ANGPTL2 GTPBP3 GNAQ GOLPH3 ERO1A PHACTR4 PXN RAPH1 PEDS1-UBE2V1 ENAH STX1B CTDSP1 EDA UHMK1 OXR1 CELF1 EDEM3 FLT4 MGLL CASP8 NAV2 PHLDB2 SIK1 AMER2
JOSD1 SPATA2 LARS1 OGT SNX25 ZNF559-ZNF177 CSF1 MED13 SLC48A1 SPARC SEZ6L SPDL1 GLYCTK ESYT2 CBX6 CADM4 TNRC6C AKNA AKR1B1 NYNRIN DRG1 CHD3 EHD1 AP002990.1 PSKH1
IDH3G DIPK2B SESN3 RNF4 RNF40 IL1A BCL9L IKZF2 SH3PXD2A KRT80 AHCYL1 OTX1 EGR3 MDFIC RBFOX2 TAOK1 NRARP ZMYND11 SLC7A6 KNOP1 SMYD5 NUCB1 EIF4EBP1 RAI14 CILK1
FKBP11 PALS1 UBXN7 WDFY3 SSH1 CALCOCO1 THRA BRCA1 ZC3H11A ARPP19 MKLN1 KDM7A LNPEP GPRIN1

microRNA: hsa-miR-3179
